Organism: Caenorhabditis elegans
Source: WormEnrichr library GO Biological Process AutoRIF
Set type: genes linked to the term through PubMed papers that mention both

Genes (57):
- acbp-1 (Acyl-CoA-binding protein homolog 1)
- bkip-1 (BK channel Interacting Protein)
- cav-1 (Caveolin;Caveolin-1)
- cav-2 (Caveolin-2)
- cebp-1 (CCAAT/enhancer-binding protein homolog 1)
- ced-3 (Cell death protein 3 subunit p17)
- ced-4 (Cell death protein 4)
- ced-9 (Apoptosis regulator ced-9)
- ckk-1 (Calcium/calmodulin-dependent protein kinase kinase)
- cmk-1 (Calcium/calmodulin-dependent protein kinase type 1)
- crh-1 (CREB homolog crh-1)
- cul-4 (Cullin-4)
- daf-15 (Raptor N-terminal CASPase-like domain-containing protein)
- daf-16 (Forkhead box protein O)
- dat-1 (Sodium-dependent dopamine transporter)
- dop-1 (Dopamine receptor 1)
- dpy-27 (Chromosome condensation protein dpy-27)
- drh-1 (Helicase ATP-binding domain-containing protein;RNA helicase)
- eat-4 (Major facilitator superfamily (MFS) profile domain-containing protein;putative vesicular glutamate transporter eat-4)
- egl-1 (Programmed cell death activator egl-1)
- egl-19 (Voltage-dependent L-type calcium channel subunit alpha)
- egl-5 (Homeobox protein egl-5)
- fos-1 (Transcription factor fos-1)
- glr-1 (Glutamate receptor 1)
- hlh-30 (Helix-loop-helix protein 30)
- hsp-16.2 (Heat shock protein hsp-16.2;SHSP domain-containing protein)
- hsp-4 (Endoplasmic reticulum chaperone BiP homolog;Heat shock 70 kDa protein D)
- hsp-6 (Heat shock protein hsp-6)
- ins-11 (B-chain-like peptide)
- inx-19 (Innexin-19)
- kgb-1 (GLH-binding kinase 1)
- let-23 (Receptor tyrosine-protein kinase let-23;receptor protein-tyrosine kinase)
- lig-4 (DNA ligase IV)
- lin-3 (EGF-like domain-containing protein;Protein lin-3)
- maa-1 (ACB domain-containing protein)
- mafr-1 (Repressor of RNA polymerase III transcription MAF1)
- mrp-1 (ABC-type glutathione-S-conjugate transporter)
- nipi-3 (Protein nipi-3)
- npr-12 (G-protein coupled receptors family 1 profile domain-containing protein)
- pmk-1 (Mitogen-activated protein kinase pmk-1)
- rab-3 (Ras-related protein Rab-3)
- rho-1 (Ras-like GTP-binding protein rhoA)
- rpm-1 (E3 ubiquitin-protein ligase rpm-1)
- sep-1 (Separin homolog sep-1)
- skn-1 (BZIP domain-containing protein;Protein skinhead-1)
- slo-2 (RCK N-terminal domain-containing protein)
- smc-4 (Structural maintenance of chromosomes protein 4)
- swsn-4 (SWI/SNF chromatin remodeling complex core catalytic subunit swsn-4)
- syx-4 (Putative syntaxin-4)
- unc-13 (Phorbol ester/diacylglycerol-binding protein unc-13;Protein kinase C)
- unc-2 (Voltage-dependent calcium channel type A subunit alpha-1)
- unc-29 (Acetylcholine receptor subunit beta-type unc-29)
- unc-38 (Acetylcholine receptor subunit alpha-type unc-38)
- unc-44 (AO66 ankyrin;Ankyrin-2;Trans-sialidase;UNC-44;ZU5 domain-containing protein)
- unc-63 (Acetylcholine receptor subunit alpha-type unc-63)
- vhp-1 (Tyrosine-protein phosphatase vhp-1;protein-tyrosine-phosphatase)
- zyg-1 (putative serine/threonine-protein kinase zyg-1)

Gene set: negative regulation of gene expression (GO:0010629)
